Organism: Homo sapiens
Source: ChEA3 tissue library, hematopoietic
Content: genes co-expressed with the factor in samples of this tissue

Co-expressed genes (300):
HOXD9, HOXC5, HOXD4, AC009336.19, PFN2, VAX2, HOXC8, CCND1, UNC5B, RIMS4, TBX2, UCHL1, DPT, ANTXR1, PHYHIPL, TBX3, INA, CH17-140K24.5, FAIM2, MAB21L1, PRRX2, MARCHF11, STMN2, SHC3, NRCAM,
HAND2, DDR2, RGS5, DPYSL4, FAM163B, PRSS12, CNTFR, IGFBP5, PHOX2A, DKK1, MYCN, HRH3, TAGLN3, TRIM67, NEFL, TWIST1, MAB21L2, LUM, MAP2, SFRP1, SYNPO2, SLC18A3, ELAVL4, TFAP2B, HPCA,
GAP43, HMX1, HOXC9, TH, PCDHA8, SNAP91, CPLX2, PHF21B, DDC, PCDHB6, TLX2, KIF5C, L1CAM, FAM167A, PRPH, NEFM, VIP, CRABP2, PDLIM4, HOXC4, NMNAT2, THY1, CHGA, MAP1B, RBFOX2,
CDK5R2, SCARF2, NSG2, NCS1, MXRA7, PCDHB4, ADAMTS19, SCG2, ARHGEF25, TUB, POPDC3, SNX7, SRRM3, GNAO1, CLVS2, ANK2, SYN2, CELF3, TPBGL, TUBB3, GREM1, ST8SIA2, EPB41L1, CADM1, NACAD,
PHOX2B, PLPPR5, PCDH18, MYO1B, PCDHGC3, PLPPR4, LGR5, GRIA2, CHST8, MEX3A, KIF21A, INSM2, FABP6, TCEAL7, NTM, IGSF9B, CEND1, SLITRK6, PTN, ADAMTS9, TEAD1, IRX2-DT, SCRT2, GPR50, ODAM,
PCOLCE, VGF, RTL5, DOK4, INSRR, CASKIN1, HOXD3, C14orf132, TMEM198, RP11-415I12.2, TIMP2, CHRM2, CLMP, HSPB2-C11orf52, TRNP1, PCDHA12, AC009014.3, CAMSAP2, DCN, FGF14, PDZD4, SCG5, SNAP25, NKAIN1, HOXC10,
PPIC, SCGN, CACNG7, LURAP1L, DQX1, CCDC89, CRYAB, COL22A1, RIMBP2, SYT4, RGS4, EDNRA, IGFBP7, OLFM2, HSPA12A, MTUS1, ALCAM, CNTN2, ADIRF, SCRT1, LPAR1, ENAH, GAL3ST3, FNDC4, NNMT,
SIX2, RP11-834C11.12, KIF26B, B4GALNT1, CCN1, SLC6A15, DIP2C, XKR7, TREH, SPARC, PCGF2, CBARP, PCDHA11, MRGPRF, TUBB2B, DSTN, MYL9, COL1A1, MMP2, TAFA5, KCNJ8, ADAM23, BDKRB2, TM4SF4, PTMS,
ATP5F1AP2, EMILIN1, IGFBPL1, KLHL13, FSTL1, NCKAP1, RAI2, ASCL1, KCNC1, EXT1, ITGA11, EFEMP2, ITGB5, RP11-656G20.1, MARK1, CHRNB2, C11orf96, FEV, MLLT11, DGKI, GRIN3B, IL13RA2, SIX1, SMARCA1, KCTD16,
GRIN1, UNC5C, SERTAD4, SGCB, CPE, CRMP1, FLG, PCDHA2, CBLN1, DBN1, ELOVL4, CD248, SDC2, EML5, ATP1A3, PDGFRB, ADAMTS5, JPH4, CTC-260F20.3, GPRIN1, RP11-468E2.2, FKBP10, BGN, KRTAP1-5, FERMT2,
TPM2, TCAF1, LRRTM1, PARVA, COPZ2, SAMD11, CTD-2207O23.10, PRSS23, NUAK1, DDTL, PCDHB10, AC007192.4, NES, IGFBP6, GLIS2, PDIA2, TRIO, FN1, ANXA2, CALD1, LRRC4B, TMEM151B, MACROH2A2, HCN2, PRSS3,
FOXD1, COL1A2, SEZ6L2, HRCT1, PCBP4, OR5AO1P, TBX20, RET, HSPB8, PCDHAC2, NQO1, RPS6KA2, BCHE, FAM222A, LAMC1, FGF7, RASL11B, SEPTIN10, EVA1A, IQCJ-SCHIP1, TRAM1L1, RNASEK-C17orf49, CAVIN3, LRRC17, FIBIN

Transcription factor: HOXD8 (homeobox D8)
